# heat sensitivity: decreased

Organism: Candida albicans SC5314
Source: Candida Genome Database phenotype annotations

Sensitivity to temperatures that are higher than optimal growth temperature.

Genes whose perturbation gives this phenotype (7):
- ATC1 (alpha,alpha-trehalase): null, homozygous diploid, classical genetics PMID:17464051
- CGT1 (mRNA guanylyltransferase): null, heterozygous diploid, classical genetics PMID:10708374
- CWT1 (Cwt1p): null, homozygous diploid, classical genetics, Increased susceptibility to 42 degrees C heat PMID:22073120
- RFX2 (Rfx2p): null, heterozygous diploid, classical genetics, heterozygous null mutant and reintegrant strains; heat resistance is intermediate between that of wi PMID:19252121; null, homozygous diploid, classical genetics PMID:19252121
- SAS2 (Sas2p): null, homozygous diploid, classical genetics PMID:23355007
- SHP1 (protein phosphatase regulator): null, homozygous diploid, classical genetics, 42 deg PMID:22542681
- ZCF13 (Zcf13p): null, homozygous diploid, classical genetics, Increased susceptibility to 42 degrees C heat PMID:22073120
